Organism: Homo sapiens
Source: Harmonizome dataset Pathway Commons Protein-Protein Interactions
Set type: interacting protein
Association: protein-protein associations from low-throughput or high-throughput protein-protein interaction data
Measurement: association by data aggregation

Genes (14):
- UBC (ubiquitin C)
- GLRX3 (glutaredoxin 3)
- RCN1 (reticulocalbin 1)
- DNAJC9 (DnaJ heat shock protein family (Hsp40) member C9)
- RIOK2 (RIO kinase 2)
- PPME1 (protein phosphatase methylesterase 1)
- BAG3 (BAG cochaperone 3)
- COASY (Coenzyme A synthase)
- RBBP7 (RB binding protein 7, chromatin remodeling factor)
- NEDD4 (NEDD4 E3 ubiquitin protein ligase)
- GMPS (guanosine monophosphate synthase)
- ID2 (inhibitor of DNA binding 2)
- EFHD2 (EF-hand domain family member D2)
- DSTN (destrin, actin depolymerizing factor)

Set: TSTA3
tissue specific transplantation antigen P35B. Tissue specific transplantation antigen P35B is a NADP(H)-binding protein. It catalyze the two-step epimerase and the reductase reactions in GDP-D-mannose metabolism, converting GDP-4-keto-6-D-deoxymannose to GDP-L-fucose. GDP-L-fucose is the substrate of several fucosyltransferases involved in the expression of many glycoconjugates, including blood group ABH antigens and developmental adhesion antigens. Mutations in this gene may cause leukocyte adhesion deficiency, type II. [provided by RefSeq, Jul 2008] (NCBI Entrez Gene Database, 7264)
Link: http://www.ncbi.nlm.nih.gov/gene/7264
